# Middle East respiratory syndrome-related coronavirus nsp13 protein (gene: orf1ab)

Organism: Homo sapiens
Source: Enrichr library Virus-Host PPI P-HIPSTer 2020
Set type: human proteins that interact, or are predicted to interact, with a virus or viral protein
Resource: http://phipster.org/

Genes (25):
YWHAG, TK1, STAT3, SFN, PAICS, YWHAE, DDX3X, ARHGEF4, GRB2, BRCA1, UBB, SRC, AHCY, ISG15, VCAM1, PSMD4, ATM, YWHAB, YWHAQ, VCP, YWHAZ, YWHAH, STAT1, UBA52, ARRB2
